Organism: Rattus norvegicus
Source: Alliance of Genome Resources disease annotations
Evidence codes: IEA electronic annotation

Associated genes (1):
- Hmgcr (3-hydroxy-3-methylglutaryl-CoA reductase): implicated via orthology, IEA based on HMGCR (Hsa)

Disease: autosomal recessive limb-girdle muscular dystrophy type 28
An autosomal recessive limb-girdle muscular dystrophy characterized by progressive muscle weakness affecting the proximal and axial muscles of the upper and lower limbs that has material basis in homozygous or compound heterozygous mutation in the HMGCR gene on chromosome 5q13.
Identifier: DOID:0061130
Synonyms: autosomal recessive limb-girdle muscular dystrophy-28; LGMDR28; Limb-girdle, type 28R; MYOPATHY, LIMB-GIRDLE, ADULT-ONSET
Parent terms: is a autosomal recessive limb-girdle muscular dystrophy
